double-stranded RNA binding
Gallus gallus, Gene Ontology annotations

Binding to double-stranded RNA.

Identifier: GO:0003725
Synonyms: dsRNA binding
Parent terms: is a RNA binding
Aspect: molecular function
Evidence codes: IBA biological aspect of ancestor; IEA electronic annotation; ISS sequence or structural similarity

Genes annotated directly (3):
- PRKRIP1 (PRKR interacting protein 1 (IL11 inducible)): enables, IEA; IBA
- SUPV3L1 (Suv3 like RNA helicase): enables, IEA; ISS
- TARBP2 (TARBP2, RISC loading complex RNA binding subunit): enables, IEA; IBA

Genes annotated directly: enables, IEA (25):
- AGO1 (argonaute 1, RISC catalytic component)
- AGO2 (argonaute 2, RISC catalytic component)
- AGO3 (argonaute 3, RISC catalytic component)
- AGO4 (argonaute 4, RISC catalytic component)
- CLTC (clathrin heavy chain)
- DDX1 (DEAD-box helicase 1)
- DDX60 (DExD/H-box helicase 60)
- DHX15 (DEAH-box helicase 15)
- DHX30 (DExH-box helicase 30)
- DHX36 (DEAH-box helicase 36)
- DICER1 (dicer 1, ribonuclease III)
- EIF2AK2 (eukaryotic translation initiation factor 2 alpha kinase 2)
- HNRNPU (heterogeneous nuclear ribonucleoprotein U)
- HSP90AB1 (heat shock protein 90 alpha family class B member 1)
- HSPD1 (heat shock protein family D (Hsp60) member 1)
- LOC112532301 (SUA5 domain-containing protein)
- LOC428714 (YrdC-like domain-containing protein)
- LSM14A (LSM14A, mRNA processing body assembly factor)
- MRPL44 (mitochondrial ribosomal protein L44)
- MSN (moesin)
- RFTN1 (raftlin, lipid raft linker 1)
- TFRC (transferrin receptor)
- TUBB4B (tubulin beta 4B class IVb)
- VIM (vimentin)
- YRDC (yrdC N6-threonylcarbamoyltransferase domain containing)

Genes annotated directly: enables, IBA; IEA (14):
DHX33, RC3H1, DHX58, STAU2, ILF2, TLR3, SIDT2, SIDT1, STRBP, IFIH1, APTX, RC3H2, ZNF346, DGCR8

Genes annotated directly: enables, IBA (10):
ZFR2 ADARB1 LOC107051715 STAU1 ADAR ADARB2 LOC427010 OASL LOC420992 LOC101748694
